Organism: Homo sapiens
Source: DisGeNET, all sources
Class: Disease or Syndrome

Score 0.3 or more (1):
- OTC (ornithine transcarbamylase)

Score below 0.1, mostly text-mined (16):
DMD CPS1 PLXNA2 RPGR AAVS1 CYP21A2 F7 GLUL GPT MT-CYB TSPAN7 BEST1 TFEB SLC25A15 PART1 PM20D1

Disease: Ornithine carbamoyltransferase deficiency
UMLS: C0268542
